GO term: negative regulation of satellite cell differentiation
Species: Macaca mulatta
Database: Gene Ontology annotations
Description: Any process that stops, prevents or reduces the frequency, rate or extent of satellite cell differentiation.
Identifier: GO:1902725
Synonyms: down regulation of satellite cell differentiation; down-regulation of satellite cell differentiation; downregulation of satellite cell differentiation
Parent terms: is a negative regulation of skeletal muscle cell differentiation
Regulates: negatively regulates skeletal muscle satellite cell differentiation
Aspect: biological process
Evidence codes: IEA electronic annotation; ISS sequence or structural similarity

Genes annotated directly (4):
- EPHB1 (EPH receptor B1): involved in, IEA
- MSTN (myostatin): involved in, ISS
- AKIRIN1 (akirin 1): involved in, IEA
- SIX4 (SIX homeobox 4): involved in, IEA
